# fungal-type vacuole membrane

Organism: Candida tropicalis MYA-3404
Source: Gene Ontology annotations
Aspect: cellular component
Evidence codes: IEA electronic annotation

The lipid bilayer surrounding a vacuole, the shape of which correlates with cell cycle phase. The membrane separates its contents from the cytoplasm of the cell. An example of this structure is found in Saccharomyces cerevisiae.

Genes annotated directly: located in, IEA (7):
CTRG_03204, CTRG_04475, FET33, ROA1, TFP1, VPH1, YVC1

Identifier: GO:0000329
Synonyms: membrane of vacuole with cell cycle-correlated morphology
Parent terms: is a lytic vacuole membrane; part of fungal-type vacuole
